Gene list: TG(20:3(5Z,8Z,11Z)/22:5(7Z,10Z,13Z,16Z,19Z)/20:3(5Z,8Z,11Z))
Species: Homo sapiens
Database: Harmonizome dataset HMDB Metabolites of Enzymes
Link: http://www.hmdb.ca/metabolites/HMDB51355
Set type: metabolite
Association: protein-metabolite associations by manual literature curation
Measurement: association by literature curation

Genes (34):
- APOA1 (apolipoprotein A1)
- APOA4 (apolipoprotein A4)
- APOA5 (apolipoprotein A5)
- APOB (apolipoprotein B)
- APOC3 (apolipoprotein C3)
- APOE (apolipoprotein E)
- CD36 (CD36 molecule (CD36 blood group))
- CEL (carboxyl ester lipase)
- CES1 (carboxylesterase 1)
- CETP (cholesteryl ester transfer protein)
- CPT1A (carnitine palmitoyltransferase 1A)
- CPT1B (carnitine palmitoyltransferase 1B)
- CPT2 (carnitine palmitoyltransferase 2)
- DGAT1 (diacylglycerol O-acyltransferase 1)
- DGAT2 (diacylglycerol O-acyltransferase 2)
- LIPA (lipase A, lysosomal acid type)
- LIPC (lipase C, hepatic type)
- LIPE (lipase E, hormone sensitive type)
- LIPF (lipase F, gastric type)
- LIPG (lipase G, endothelial type)
- LPL (lipoprotein lipase)
- MGLL (monoglyceride lipase)
- MOGAT1 (monoacylglycerol O-acyltransferase 1)
- MOGAT2 (monoacylglycerol O-acyltransferase 2)
- MOGAT3 (monoacylglycerol O-acyltransferase 3)
- MTTP (microsomal triglyceride transfer protein)
- P4HB (prolyl 4-hydroxylase subunit beta)
- PLB1 (phospholipase B1)
- PNLIP (pancreatic lipase)
- PNLIPRP1 (pancreatic lipase related protein 1)
- PNLIPRP2 (pancreatic lipase related protein 2 (gene/pseudogene))
- PNPLA3 (patatin like domain 3, 1-acylglycerol-3-phosphate O-acyltransferase)
- PNPLA4 (patatin like domain 4, phospholipase and triacylglycerol lipase)
- SLC27A1 (solute carrier family 27 member 1)
